Organism: Drosophila melanogaster
Source: TargetScan Fly 7.2
Method: predicted from conserved seed matches in 3' UTRs; 8mer sites are usually the strongest, then 7mer-m8 and 7mer-A1

Predicted targets whose best site is 7mer-a1 (61):
Abcd3 AdamTS-A Adk3 AnxB11 ATPCL bchs cac CG10866 CG12620 CG13384 CG13739 CG13954 CG14669 CG15695 CG1647 CG17272 CG18265 CG30020 CG3036 CG31687 CG31688 CG34355 CG3860 CG42340 CG42663
CG42709 CG43056 CG43367 CG5554 Cks85A Diedel3 DIP-delta dpr6 dpy Drep2 egh Eno frma FucTA GLS jub l(3)neo38 lz nAChRalpha7 nej Pcif1 Pis plx Rbp9 rin
rut scramb2 SIFaR sn Strip sud1 tnc VGlut Vha55 wdb zld

Predicted targets whose best site is 7mer-m8 (100):
CG45075, CG5346, Dscam1, Vang, CG12912, Ctl1, CG14229, Tpi, CG45263, Mkrn1, AcCoAS, CG44314, CG9444, Deaf1, CG14408, CG14883, MRP, CG1902, stai, trv, Syx17, Zasp52, dlg1, Pka-R2, Sfmbt,
CG8516, Nckx30C, CG3078, trio, jeb, LIMK1, rho-4, CG9801, Drep1, CG13689, VhaAC45, CG17075, CG6094, onecut, CG1360, CG4239, fmt, Rbp, FASN1, tws, Ance-3, alpha-Est9, gpp, wek, IA-2,
Ero1L, CG42322, CG15803, scrt, FASN2, fus, CG4360, Pak3, CG4004, PAN3, ec, CG16953, CG18508, Naprt, unc-13, Msp300, CG14853, CG10077, Tsp42Ee, mtd, CG15356, Syn, Amyrel, Crtc, CG7031,
Tes, Frq1, RhoGAP92B, sls, mAChR-A, CG46310, CG32756, CG31221, CG31848, CG43066, sm, loqs, jing, CG32121, RhoGAP68F, csw, Lk6, Sema2b, wap, caup, sll, Nuak, EcR, dec, CG42724

Predicted targets whose best site is 8mer (50):
Fur1, RhoGAPp190, CG43759, Sema1b, Rab8, CG11334, Larp4B, snRNP-U1-70K, CG1105, Cul2, Syt14, raptor, CG46317, Sirt2, Mur2B, CG46319, CG12945, stol, CG43187, CG15465, nAChRbeta2, OtopLa, Pino, Epp, CG8079,
GABA-B-R3, CG9368, SMSr, CG8046, CG14442, Wdr59, RpL3, CG31730, Cyp6a18, Rab3, Miga, Mms19, sli, mab-21, Naa60, mnd, CG34347, CG46316, CG5521, OtopLc, Cyp12d1-p, Acbp1, fbl, 2mit, nahoda

microRNA family: miR-210-3p.2
